Organism: Homo sapiens
Source: DSigDB
Evidence: approved drug, ChEMBL activity

Targets (2):
- CYP2D6 (cytochrome P450 family 2 subfamily D member 6 (gene/pseudogene)): Potency 2511.9 nM; AC50 2511.89 nM
- EHMT2 (euchromatic histone lysine methyltransferase 2): Potency 2511.9 nM

Compound: clofazimine
